Relations of Homo sapiens THNSL1 in curated interaction databases, through Pathway Commons

THNSL1 interacts with AARS2 (BioGRID) [PMID 34079125]; ACAD9 (BioGRID) [PMID 32877691]; ADD3 (BioGRID) [PMID 35831314]; ANKRD39 (BioGRID) [PMID 33961781]; ATXN7L1 (BioGRID) [PMID 33961781]; AUH (BioGRID) [PMID 32877691]; CARM1 (BioGRID) [PMID 35831314]; CCDC74A (BioGRID) [PMID 33961781]; CCDC74B (IntAct/BioGRID) [PMID 26186194, 28514442, 33961781]; CDC14B (BioGRID) [PMID 33961781]; CFTR (IntAct) [PMID 36012204]; CLPP (BioGRID) [PMID 31056398, 32628020]; COX8A (BioGRID) [PMID 34079125]; CS (BioGRID) [PMID 32877691, 34079125]; CUL3 (BioGRID) [PMID 35563538]; DSG4 (BioGRID) [PMID 33961781]; ELOA2 (BioGRID) [PMID 33961781]; FAHD1 (BioGRID) [PMID 33961781]; FOXD4L6 (IntAct/BioGRID) [PMID 26186194, 28514442, 33961781]; FXYD1 (IntAct/BioGRID) [PMID 28514442, 33961781]; GATD3 (BioGRID) [PMID 32877691]; GEMIN5 (BioGRID) [PMID 35831314]; GFM1 (BioGRID) [PMID 32877691]; GPX7 (IntAct/BioGRID) [PMID 28514442, 33961781]; HSCB (IntAct/BioGRID) [PMID 28380382].
THNSL1 interacts with HSPD1 (IntAct/BioGRID) [PMID 29568061]; ISCA1 (BioGRID) [PMID 33961781]; ISCA2 (BioGRID) [PMID 33961781]; LRPPRC (BioGRID) [PMID 32877691]; LRRC15 (BioGRID) [PMID 33961781]; MCUR1 (BioGRID) [PMID 32877691]; MDH2 (BioGRID) [PMID 32877691]; METTL17 (BioGRID) [PMID 32877691]; MGME1 (IntAct/BioGRID) [PMID 28514442, 33961781]; MRPL58 (IntAct/BioGRID) [PMID 20186120, 32877691]; MRPS26 (BioGRID) [PMID 32877691]; MTPN (BioGRID) [PMID 33961781]; MTRES1 (BioGRID) [PMID 32877691]; NCBP1 (BioGRID) [PMID 35831314]; NPPB (BioGRID) [PMID 33961781]; PDHA1 (BioGRID) [PMID 34079125]; PDK1 (IntAct/BioGRID) [PMID 29568061]; PLOD3 (BioGRID) [PMID 33961781]; PMPCB (BioGRID) [PMID 32877691]; PRKN (BioGRID) [PMID 35509820]; PSD4 (BioGRID) [PMID 33961781]; PSME4 (BioGRID) [PMID 35831314]; RBMX2 (BioGRID) [PMID 33961781]; RPS28 (BioGRID) [PMID 33961781]; S100A3 (BioGRID) [PMID 33961781].
THNSL1 interacts with SEC23IP (BioGRID) [PMID 35831314]; SIRT4 (IntAct) [PMID 25525879]; SIX2 (IntAct/BioGRID) [PMID 28514442, 33961781]; SMAD4 (BioGRID) [PMID 31932471]; SPANXN4 (BioGRID) [PMID 33961781]; SPATA24 (IntAct/BioGRID) [PMID 28514442, 33961781]; SPDL1 (BioGRID) [PMID 30258100]; SRSF2 (BioGRID) [PMID 33961781]; SSBP1 (BioGRID) [PMID 32877691]; TAC3 (BioGRID) [PMID 33961781]; TACR3 (BioGRID) [PMID 33961781]; TAFA3 (IntAct/BioGRID) [PMID 28514442, 33961781]; TGIF2LY (IntAct/BioGRID) [PMID 28514442, 33961781]; TMEFF1 (IntAct/BioGRID) [PMID 26186194, 28514442, 33961781]; TRIM67 (BioGRID) [PMID 36215168]; TRMT2A (IntAct/BioGRID) [PMID 28514442, 33961781]; TRMT61B (IntAct/BioGRID) [PMID 29568061]; TSFM (BioGRID) [PMID 32877691]; TUFM (BioGRID) [PMID 32877691]; TULP3 (IntAct/BioGRID) [PMID 28514442]; UIMC1 (IntAct/BioGRID) [PMID 19615732]; UTP11 (IntAct/BioGRID) [PMID 26186194, 28514442, 33961781]; VPS26B (BioGRID) [PMID 35831314]; VSIG8 (BioGRID) [PMID 33961781]; YBEY (IntAct/BioGRID) [PMID 28514442, 33961781].
THNSL1 interacts with ZNF263 (IntAct/BioGRID) [PMID 28514442, 33961781]; ZNF414 (IntAct/BioGRID) [PMID 28514442, 33961781]; ZNF444 (BioGRID) [PMID 33961781].